Organism: Homo sapiens
Source: Harmonizome dataset PFOCR Pathway Figure Associations 2024
Set type: pathway
Association: protein-pathway associations extracted from figures in published literature
Measurement: association by literature curation

Genes (10):
- ATM (ATM serine/threonine kinase)
- CASP7 (caspase 7)
- CDK2 (cyclin dependent kinase 2)
- CDK4 (cyclin dependent kinase 4)
- FAS (Fas cell surface death receptor)
- MDM2 (MDM2 proto-oncogene)
- MDM4 (MDM4 regulator of p53)
- MYC (MYC proto-oncogene, bHLH transcription factor)
- TP53 (tumor protein p53)
- TP73 (tumor protein p73)

Gene set: PMC2857176__F3
Map of selected p53 pathway-associated genes that harbor known or potential functional SNPs (octagon-shaped boxes) and their closely interacting genes (rectangular boxes) (Pathway Figure Optical Character Recognition, )
Study: PMC2857176
Link: https://pfocr.wikipathways.org/figures/PMC2857176__F3.html
